Set: positive regulation of axon guidance (GO:1902669)
Species: Drosophila melanogaster
Database: FlyEnrichr library GO Biological Process 2018
Set type: genes annotated to a Gene Ontology biological process

Genes (15):
- AMPKalpha (AMP-activated protein kinase alpha subunit)
- chic (chickadee)
- dsh (dishevelled)
- fz (frizzled)
- Hr51 (Hormone receptor 51)
- mmy (mummy)
- pk (prickle)
- Rac1 (Rac1)
- raptor (raptor)
- Rheb (Ras homolog enriched in brain)
- S6k (Ribosomal protein S6 kinase)
- stan (starry night)
- mTor (mechanistic Target of rapamycin)
- Vang (Van Gogh)
- Wnt5 (Wnt oncogene analog 5)
